# Hyperkeratosis

Organism: Homo sapiens
Source: DisGeNET, all sources
Class: Disease or Syndrome

Score 0.1 to 0.3 (88):
- GJB2 (gap junction protein beta 2)
- BRAF (B-Raf proto-oncogene, serine/threonine kinase)
- ERCC2 (ERCC excision repair 2, TFIIH core complex helicase subunit)
- ABCA12 (ATP binding cassette subfamily A member 12)
- HRAS (HRas proto-oncogene, GTPase)
- TGM1 (transglutaminase 1)
- TP63 (tumor protein p63)
- COG6 (component of oligomeric golgi complex 6)
- ADAM10 (ADAM metallopeptidase domain 10)
- AKT1 (AKT serine/threonine kinase 1)
- ALDH3A2 (aldehyde dehydrogenase 3 family member A2)
- ALOX12B (arachidonate 12-lipoxygenase, 12R type)
- STS (steroid sulfatase)
- ATP2A2 (ATPase sarcoplasmic/endoplasmic reticulum Ca2+ transporting 2)
- CD28 (CD28 molecule)
- CDH3 (cadherin 3)
- AP1S1 (adaptor related protein complex 1 subunit sigma 1)
- COL7A1 (collagen type VII alpha 1 chain)
- CTLA4 (cytotoxic T-lymphocyte associated protein 4)
- DDB2 (damage specific DNA binding protein 2)
- ECM1 (extracellular matrix protein 1)
- ERCC3 (ERCC excision repair 3, TFIIH core complex helicase subunit)
- ERCC4 (ERCC excision repair 4, endonuclease catalytic subunit)
- ERCC5 (ERCC excision repair 5, endonuclease)
- FLT4 (fms related receptor tyrosine kinase 4)
- GBA1 (glucosylceramidase beta 1)
- GLA (galactosidase alpha)
- GLS (glutaminase)
- IL1RN (interleukin 1 receptor antagonist)
- INSR (insulin receptor)
- LMNA (lamin A/C)
- LORICRIN (loricrin cornified envelope precursor protein)
- KITLG (KIT ligand)
- MVK (mevalonate kinase)
- NAGA (alpha-N-acetylgalactosaminidase)
- NEU1 (neuraminidase 1)
- NRAS (NRAS proto-oncogene, GTPase)
- PDGFRB (platelet derived growth factor receptor beta)
- ENPP1 (ectonucleotide pyrophosphatase/phosphodiesterase 1)
- SERPINB8 (serpin family B member 8)
- POLA1 (DNA polymerase alpha 1, catalytic subunit)
- RIT1 (Ras like without CAAX 1)
- ST14 (ST14 transmembrane serine protease matriptase)
- ELOVL4 (ELOVL fatty acid elongase 4)
- SULT2B1 (sulfotransferase family 2B member 1)
- TNFRSF1B (TNF receptor superfamily member 1B)
- TYR (tyrosinase)
- VEGFC (vascular endothelial growth factor C)
- WRN (WRN RecQ like helicase)
- XPA (XPA, DNA damage recognition and repair factor)
- XPC (XPC complex subunit, DNA damage recognition and repair factor)
- IKBKG (inhibitor of nuclear factor kappa B kinase regulatory subunit gamma)
- PIGL (phosphatidylinositol glycan anchor biosynthesis class L)
- MPDU1 (mannose-P-dolichol utilization defect 1)
- HDAC6 (histone deacetylase 6)
- PMVK (phosphomevalonate kinase)
- TRAF3IP2 (TRAF3 interacting protein 2)
- NLRP1 (NLR family pyrin domain containing 1)
- EXPH5 (exophilin 5)
- RIGI (RNA sensor RIG-I)
- IL17RA (interleukin 17 receptor A)
- ATL3 (atlastin GTPase 3)
- ATP2C1 (ATPase secretory pathway Ca2+ transporting 1)
- NSDHL (NAD(P) dependent 3-beta-hydroxysteroid dehydrogenase NSDHL)
- MBTPS2 (membrane bound transcription factor peptidase, site 2)
- ERMARD (ER membrane associated RNA degradation)
- SMARCAD1 (SNF2 related chromatin remodeling ATPase with DExD box 1)
- GJC2 (gap junction protein gamma 2)
- DIP2B (DIP2 acetate--CoA ligase B (putative))
- ALOXE3 (arachidonate epidermal lipoxygenase 3)
- ELMO2 (engulfment and cell motility 2)
- CLEC7A (C-type lectin domain containing 7A)
- CARD14 (caspase recruitment domain family member 14)
- SRD5A3 (steroid 5 alpha-reductase 3)
- RHBDF2 (rhomboid 5 homolog 2)
- ZNF750 (zinc finger protein 750)
- GRHL2 (grainyhead like transcription factor 2)
- IL17RC (interleukin 17 receptor C)
- IL17F (interleukin 17F)
- SDR9C7 (short chain dehydrogenase/reductase family 9C member 7)
- CYP4F22 (cytochrome P450 family 4 subfamily F member 22)
- KDF1 (keratinocyte differentiation factor 1)
- DNAJC21 (DnaJ heat shock protein family (Hsp40) member C21)
- TRPV3 (transient receptor potential cation channel subfamily V member 3)
- TMPRSS6 (transmembrane serine protease 6)
- NIPAL4 (NIPA like domain containing 4)
- LIPN (lipase family member N)
- RNU4ATAC (RNA, U4atac small nuclear)

Score below 0.1, mostly text-mined (88):
TP53, KRT10, KRT16, EVPL, KRT1, NFE2L2, AREG, CAV1, GABPA, KRT9, OGG1, PTPN11, KEAP1, KLK8, AP2A1, APEX1, APOC1, APRT, FAS, BCL2, KLF5, CAT, CDK4, CDKN2A, CDKN2B,
CDSN, CTSC, DLX3, DSG1, DSP, EGFR, FGFR3, GJA1, GJB3, RBPJ, IL1A, IL1B, IL6, KLKB1, KRT5, KRT6A, KRT13, KRT14, MCC, MFAP1, MPO, NOTCH1, NOTCH2, PIK3CA, MAP2K7,
KLK7, RPE65, ADAM17, TAT, TFAP2A, TRPC1, UVRAG, XRCC1, XPR1, ADIPOQ, NR1H4, SPTLC1, MRPL28, SUB1, CKAP4, NAT9, IL17B, NXT1, IL20, POMP, IL23A, SLURP1, MAPKAP1, TSLP, CYGB,
OPN5, KRT6C, C1QTNF9, SERPINA13P, MIR184, MIR425, MIR433, MIR494, NPS, MIR576, MIR590, H3P9, H3P10

UMLS: C0870082
